GO term: elongator holoenzyme complex
Species: Caenorhabditis elegans
Database: Gene Ontology annotations
Description: A heterohexameric protein complex composed two discrete heterotrimeric subcomplexes that is involved in modification of wobble nucleosides in tRNA.
Identifier: GO:0033588
Parent terms: is a intracellular protein-containing complex; is a catalytic complex
Aspect: cellular component
Evidence codes: IBA biological aspect of ancestor; IEA electronic annotation

Genes annotated directly (4):
- elpc-1 (Elongator complex protein 1): part of, IEA; IBA
- elpc-2 (Elongator complex protein 2): part of, IEA; IBA
- elpc-4 (Elongator complex protein 4): part of, IEA; IBA
- elpc-3 (Elongator complex protein 3): part of, IBA
